# Endolysosome

Organism: Homo sapiens
Source: Harmonizome dataset COMPARTMENTS Curated Protein Localization Evidence Scores 2025
Set type: cellular component
Association: protein-cellular component associations by integrating evidence from manual literature curation
Measurement: association by literature curation

An transient hybrid organelle formed by fusion of a late endosome with a lysosome, and in which active degradation takes place. (Gene Ontology, GO_0036019)

Genes (26):
SMPD1, PRKCD, RNF167, SLC15A4, ATG16L1, TPCN2, ABCB6, TPCN1, CTSS, TLR8, TLR7, TLR3, PCSK9, AP2M1, CLTC, CLTA, LGMN, CTSK, AP2S1, CTSL, CTSB, LDLR, AP2A2, AP2A1, AP2B1,
TLR9

Link: http://amigo.geneontology.org/amigo/term/GO:0036019
